mmu-miR-30a-5p
Mus musculus, RegNetwork

Targets (1243):
4921524J17Rik, 9330159F19Rik, A530006G24Rik, Abat, Abcb1b, Abcc4, Abcd2, Abi2, Abl1, Abl2, Acap2, Acp2, Actc1, Actl6a, Actn1, Actr1a, Acvr1, Acvr2a, Adam10, Adam11, Adam12, Adam19, Adam22, Adam9, Adamts3,
Adamts6, Adamts9, Adgra2, Adgra3, Adgrl3, Ado, Adra1d, Adra2a, Adra2b, Adrb1, Adrb2, Afap1l2, Aff4, Ago1, Ahcyl1, Ahnak, Ak1, Akap14, Alpk3, Amer1, Amotl1, Amotl2, Ank2, Ankhd1, Ankra2,
Ankrd17, Ankrd49, Ankrd52, Ano4, Ano5, Ap2a1, Ap3s1, Ap4b1, Ap4e1, Apba1, Apc, Arf4, Arfgef1, Arfip1, Arhgap12, Arhgef3, Arhgef6, Arid1a, Arid3a, Arid4a, Arid4b, Arid5b, Ark2c, Arl4c, Arl6ip5,
Arl6ip6, Arl8b, Asah1, Asap1, Asb3, Ascc3, Asph, Atad2, Atf1, Atg5, Atl2, Atp2a2, Atp2b1, Atp2b2, Atp6v0d1, Atp6v1c1, Atp8a1, Atp8b1, Atp8b2, Atxn2, Avl9, AW555464, Azin1, B3galnt2, B3gnt5,
B4galt1, B4galt5, B4galt6, Bach1, Bach2, Bahd1, Baz1a, Baz2b, BC003266, BC021891, BC030336, BC031353, BC037034, Bcl11a, Bcl11b, Bcl2, Bcl2l11, Bcl2l13, Bcl6, Bcl7c, Bcor, Bdnf, Bdp1, Bean1, Becn1,
Bend3, Bltp3a, Bnc1, Bnip3l, Braf, Brap, Brd1, Brd10, Brdt, Brwd1, Brwd3, Bsn, Btaf1, Btbd10, C9orf72, Ca10, Cacna1d, Cadm2, Cadps, Calb2, Calcr, Calu, Camk2d, Camk2n1, Camk2n2,
Camta1, Cand1, Capn5, Capn7, Capza1, Cars1, Cbfb, Cblb, Cbx2, Ccdc117, Ccdc120, Ccdc122, Ccdc160, Ccdc178, Ccdc32, Ccdc43, Ccdc97, Ccndbp1, Ccne2, Ccnf, Ccnjl, Ccnk, Ccnl1, Ccnt2, Cdc37l1,
Cdh20, Cdk19, Ceacam1, Cebpb, Cecr2, Celf1, Celf2, Celf3, Celf4, Celf5, Celsr3, Cep170, Cep350, Cep41, Cfl2, Chd1, Chd5, Chd7, Chd9, Chic1, Chka, Chl1, Chst1, Chst12, Chst2,
Cib1, Cimap1b, Cldn19, Clec14a, Clock, Cmpk2, Cnot6, Cnot9, Cnr1, Cnst, Cntd1, Cntn2, Cntn4, Cog2, Cog3, Col12a1, Col13a1, Col25a1, Col9a3, Colec10, Cops7b, Coq3, Cpeb1, Cpeb2, Cpeb3,
Cpne5, Cpne8, Cpsf6, Cpxcr1, Cracd, Cracdl, Crk, Crmp1, Cry2, Csk, Csmd3, Csnk1a1, Csnk1g1, Csnk2a1, Ctdspl2, Cth, Cthrc1, Ctnnd2, Cul2, Cxcl17, Cyb561, Cyb5b, Cyb5r1, Cyp24a1, Cyria,
Cysltr1, Dab1, Dag1, Dagla, Dcbld1, Dcp1a, Dcp2, Dcun1d3, Dcx, Ddah1, Ddit4, Ddx19b, Ddx46, Defb42, Dennd10, Dennd2c, Dennd5b, Desi2, Det1, Dexi, Dgkz, Dhx40, Dhx9, Dio2, Dip2b,
Dleu7, Dlg5, Dlgap1, Dlgap4, Dll4, Dmd, Dnaaf6, Dnajc13, Dnmt3a, Doc2a, Dock4, Dock7, Dok4, Dolpp1, Dpy19l1, Dpysl2, Drd1, Dsc2, Dstyk, Dtna, E2f3, E2f7, Eaf1, Ebf3, Eda,
Edc3, Edem3, Ednra, Ednrb, Eea1, Eed, Efna3, Efr3a, Egflam, Egfr, Ehbp1, Eif1ad7, Eif2b2, Eif4a2, Eif4e3, Eif5a2, Elavl2, Elavl3, Elavl4, Elfn2, Ell, Ell2, Elmod2, Elovl5, Eml1,
Eml4, Eno2, Epb41, Epb41l3, Epb41l4b, Epc1, Epc2, Ephb2, Erc2, Erlin1, Esco1, Esrrg, Etaa1, Etl4, Eva1c, Exo5, Exoc6, Extl2, Eya2, Fa2h, Faf2, Fam110b, Fam131b, Fam13a, Fam13c,
Fam199x, Fam43a, Fam91a1, Fap, Fastkd3, Fbxl20, Fbxl5, Fbxo28, Fbxo32, Fbxo34, Fbxo42, Fbxo45, Fbxw2, Fcho2, Fgd6, Fgf20, Fhip2a, Fhod3, Fign, Fkbp14, Fkbp3, Fli1, Flvcr1, Flvcr2, Fndc3a,
Fndc3b, Fnip2, Fosl2, Foxa1, Foxb1, Foxd1, Foxg1, Foxn2, Foxo3, Foxp4, Frk, Frmd4a, Frmd6, Frmpd1, Frmpd4, Fryl, Frzb, Fst, Fubp1, Fubp3, Fxr1, Fyn, Fzd2, Gabra5, Gabrb1,
Gadd45gip1, Galnt1, Galnt2, Galnt3, Galnt7, Galr1, Garre1, Gas2, Gatm, Gclc, Gcnt2, Gda, Gdnf, Gfpt2, Gigyf1, Gigyf2, Gja1, Gjc2, Glcci1, Glce, Gldc, Gli2, Gmeb1, Gmeb2, Gmnc,
Gna13, Gnai1, Gnai2, Gnao1, Gnaq, Gnpda1, Golga1, Golga4, Golm2, Got2, Gpcpd1, Gper1, Gpm6b, Gpr157, Gpr45, Gpr63, Gpt2, Gramd2a, Grb10, Grhl1, Grhl2, Gria2, Grk5, Grm3, Grm5,
Gskip, Gtf2a1, Gtf2e2, Gtf2h1, Gxylt1, Gzf1, Hand2, Haus4, Hbs1l, Hdac3, Hdac9, Hectd2, Hecw1, Herc2, Hic2, Hipk1, Hlf, Hlx, Hmgb3, Hnrnpa3, Hnrnpm, Hnrnpul2, Hoxa1, Hoxa11, Hoxa5,
Hoxb4, Hoxb8, Hspa5, Htr4, Htra1, Hycc1, Hycc2, Ide, Idh1, Ier5, Iffo2, Ifi213, Ifnar2, Igf1r, Igf2r, Igsf1, Igsf3, Ikzf2, Il1a, Il2, Impact, Inhba, Ino80d, Ino80e, Insig2,
Insyn2a, Ip6k3, Ipmk, Irf2bpl, Irf4, Irs1, Irs4, Irx4, Itfg1, Itga8, Itga9, Itgb3, Itpk1, Itsn1, Ivns1abp, Jade2, Jak1, Jakmip2, Jarid2, Jdp2, Josd1, Jph4, Kalrn, Katnbl1, Kcna4,
Kcnc2, Kcnmb2, Kctd3, Kctd5, Kctd7, Kctd8, Kctd9, Kdm3a, Khnyn, Kif16b, Kif21b, Kif5b, Klf10, Klf12, Klf14, Klf8, Klf9, Klhl13, Klhl15, Klhl20, Klhl41, Kmt2a, Kmt2c, Kpna3, Kpna6,
Kras, Kremen1, Lactb, Large1, Larp4, Lats2, Lclat1, Lcorl, Lepr, Lgi1, Lhx8, Lhx9, Lifr, Limch1, Lin28a, Lin28b, Lin7c, Lmbr1l, Lnpk, Lonrf1, Lox, Lpar3, Lpgat1, Lrch2, Lrch3,
Lrfn2, Lrrc17, Lrrc28, Lrrc36, Lrrc40, Lrrc58, Lrrc8d, Lrrfip2, Lrrk2, M1ap, Mab21l1, Macrod2, Mad2l1, Maf, Mafg, Magi2, Maml1, Man1a2, Man1b1, Map2, Map2k4, Map3k1, Map3k12, Map3k13, Map3k5,
Mapk8, Mapre1, Marchf1, Marchf4, Marchf6, Marcks, Mark3, Mast4, Mat2a, Matr3, Mbnl1, Mbnl2, Mbnl3, Mboat1, Mbtd1, Mbtps2, Mcf2l, Mdfic, Me1, Mecp2, Med12l, Meis2, Meox2, Mettl3, Mex3b,
Mex3c, Mfhas1, Mfsd11, Mfsd6, Mia2, Mical1, Mical2, Mier2, Mier3, Miga1, Miip, Mims2, Mitd1, Mkrn3, Mlxip, Mmd, Mnt, Mobp, Mov10, Mpdz, Mre11a, Msi2, Mss51, Mta1, Mtdh,
Mtfr1, Mthfd1l, Mttp, Mybl2, Myh10, Myh11, Myl6, Myo5a, Myo9b, Mzt1, Nacc2, Nadk, Nagpa, Nalf1, Nanos1, Nap1l3, Nap1l5, Nav1, Nav3, Ncald, Ncam1, Ncam2, Nck2, Ncoa1, Ncor2,
Ncs1, Ndel1, Necap1, Nedd4, Nedd4l, Nefl, Negr1, Nell2, Neurod1, Neurod6, Nf1, Nfat5, Nfatc3, Nfia, Nfib, Nfyb, Ngdn, Nhlh2, Nhsl3, Nid1, Nipal1, Nkain2, Nkx2-2, Nlgn1, Nol4l,
Nop9, Notch1, Nova1, Npr3, Nr2f2, Nr3c1, Nr3c2, Nr6a1, Nrbf2, Nrbp1, Nrep, Nrip1, Nrk, Nrp2, Nrxn3, Nsd1, Nsg1, Nt5e, Ntaq1, Ntng1, Nuak1, Nudt16l1, Nufip2, Nus1, Ocln,
Odz3, Omg, Onecut2, Orc2, Osbpl1a, Osbpl8, Otor, Otud4, Oxtr, P2ry4, P4ha1, P4ha2, Pafah1b2, Pak5, Pakap, Pank3, Papola, Pappa2, Parp16, Pawr, Pax3, Pbrm1, Pcdh10, Pcdh17, Pcdh19,
Pcdh20, Pcdhb22, Pcgf5, Pcnx2, Pdcd10, Pdcd5, Pdcl, Pde7a, Pdgfrb, Pds5b, Pdss1, Peak1, Peli1, Peli2, Per2, Pfn2, Pgcka1, Pggt1b, Pgm2, Pheta1, Phf13, Phf20, Phf6, Phip, Phtf2,
Picalm, Piezo2, Piga, Pik3cd, Pik3r2, Pip4k2a, Pip4k2b, Pip5k1b, Pitpnc1, Pitpnm2, Pknox2, Plagl2, Plch1, Plcxd3, Plekhm3, Plekho2, Plgrkt, Plppr4, Pls1, Plxna2, Plxnc1, Pnisr, Pnkd, Pnn, Polr3e,
Polr3g, Pon2, Pou4f2, Ppa1, Ppargc1a, Ppargc1b, Ppfia2, Ppid, Ppip5k2, Ppp1r12a, Ppp1r13l, Ppp1r14c, Ppp1r9a, Ppp2r1b, Ppp3ca, Ppp3cb, Ppp3r1, Ppp4r4, Pptc7, Pramel13, Prdm1, Prickle1, Prkaa2, Prkra, Prlr,
Proser1, Prrt2, Prrx1, Prtg, Prune2, Psd3, Psen2, Psmd7, Psme3, Ptbp2, Ptbp3, Ptgfr, Ptgfrn, Ptp4a1, Ptpn13, Ptpn2, Ptpn20, Ptpn21, Ptprd, Ptprz1, Pum1, Pus10, Pxn, Qdpr, Qki,
R3hdm1, Rab11a, Rab15, Rab23, Rab27b, Rab32, Rab38, Rab5if, Rab8a, Rabgap1l, Rabl6, Rad23b, Rai14, Ranbp10, Ranbp9, Rap1b, Rap2a, Rap2c, Rapgef2, Rapgef4, Rarb, Rarg, Rasa1, Rasa2, Rasal2,
Rasd1, Rasgef1a, Rasgef1b, Rassf10, Rbfox1, Rbm15, Rbm7, Rbsn, Rc3h2, Reep1, Reep3, Rev1, Rev3l, Rfx2, Rfx6, Rfx7, Rgcc, Rgl2, Rgs2, Rgs8, Rhebl1, Rimbp2, Rimklb, Rlf, Rlim,
Rmnd5a, Rnd3, Rnf122, Rnf138, Rnf152, Rnf157, Rnf169, Rnf2, Rnf220, Rnf44, Rnf6, Rnmt, Rock2, Rpgrip1l, Rpia, Rprd2, Rps6ka2, Rps6ka5, Rrad, Rras2, Rtn4r, Rubcnl, Rundc3b, Runx1, Runx2,
Rwdd4a, Sack1f, Sall4, Samd4, Samd8, Samtor, Sap30, Sart3, Satb2, Sbf1, Sbk1, Scamp1, Scara5, Scml2, Scn1a, Scn2a, Scn3a, Scn8a, Scn9a, Scyl3, Sdad1, Sdr9c7, Sec14l2, Sec23a, Sec23b,
Sec24a, Sec24d, Sec61a2, Sec62, Sel1l, Sel1l3, Selenoi, Sema3a, Sema6b, Sema6d, Sema7a, Septin7, Septin8, Serpine1, Setd1b, Setd3, Setd5, Setd7, Sgcb, Sgk3, Sgpp2, Sh2b3, Sh3rf1, Shoc2, Siah2,
Sik3, Sirt1, Six1, Six4, Skida1, Skil, Skp2, Slain1, Slc10a7, Slc12a6, Slc1a2, Slc25a14, Slc30a4, Slc35a3, Slc35d3, Slc35f1, Slc35f3, Slc35f4, Slc36a1, Slc38a2, Slc38a4, Slc38a7, Slc39a10, Slc39a11, Slc41a2,
Slc4a7, Slc5a11, Slc5a3, Slc6a15, Slc6a6, Slc6a9, Slc7a10, Slc7a11, Slc7a6, Slco5a1, Smad1, Smap1, Smap2, Smarcd2, Smim14, Snai1, Snai2, Snx16, Snx18, Snx2, Snx27, Snx30, Snx33, Sobp, Socs1,
Socs3, Socs6, Son, Sorcs3, Sos1, Sox12, Sox9, Sp4, Spast, Spcs3, Spen, Spin4, Spock3, Spryd3, Sptssb, Spty2d1, Srgap3, Srsf10, Srsf7, Ssx2ip, St8sia4, Stac, Stag1, Stag2, Stat3,
Stc1, Stim2, Stk35, Stk39, Stox2, Strip1, Stx2, Stxbp5, Stxbp6, Susd6, Sv2b, Swt1, Syn2, Syngr3, Sypl1, Sytl4, Tab3, Taok1, Tasp1, Tbc1d10b, Tbc1d15, Tbc1d5, Tbl1xr1, Tbpl1, Tbx22,
Tcf4, Tcf7, Tcfl5, Tcp11l1, Tcp11l2, Tdg, Tecrl, Tent2, Tent4b, Terb2, Tet1, Tex14, Tex261, Tgfbr1, Tia1, Timp2, Timp3, Tlcd4, Tll2, Tm9sf3, Tmcc1, Tmed2, Tmeff1, Tmem121, Tmem161a,
Tmem161b, Tmem170, Tmem181a, Tmem33, Tmem62, Tmem87a, Tmod2, Tmod3, Tmub2, Tnfaip8l3, Tnik, Tnrc6a, Tnrc6b, Tnrc6c, Tomm5, Tor1b, Tox, Tpm4, Trim24, Trim33, Trim36, Trio, Trip12, Trp53inp1, Trpc4,
Trpm7, Trps1, Tsc22d2, Tshb, Tspan2, Tspan33, Ttbk1, Ttc13, Ttc14, Ttc39a, Ttll7, Ttn, Tuba1a, Tubgcp3, Tulp4, Tusc3, Tvp23b, Twf1, Txlnb, Ube2d2a, Ube2d3, Ube2i, Ube2j1, Ube2o, Ube2ql1,
Ube2r2, Ube2t, Ube2v2, Ube3c, Ubn1, Ubn2, Ugt8a, Unc5c, Unkl, Upf2, Urm1, Usp14, Usp2, Usp45, Usp47, Usp48, Usp49, Usp8, Vamp3, Vapa, Vat1, Vat1l, Vav3, Vcp, Vdac1,
Vim, Vip, Vkorc1l1, Vopp1, Vps26b, Vps33a, Vps35, Washc4, Wasl, Wbp1l, Wdr44, Wdr7, Wdr82, Wipf1, Wtip, Wwtr1, Xkr4, Xpo1, Xpr1, Yaf2, Ybx3, Yod1, Ypel2, Ypel5, Ythdc1,
Ythdf3, Ywhag, Ywhaz, Zbtb10, Zbtb18, Zbtb34, Zbtb39, Zbtb41, Zbtb44, Zbtb7a, Zcchc14, Zcchc2, Zcchc24, Zdhhc17, Zdhhc20, Zdhhc21, Zeb2, Zfc3h1, Zfhx3, Zfp106, Zfp143, Zfp148, Zfp174, Zfp275, Zfp280b,
Zfp36l1, Zfp36l2, Zfp420, Zfp507, Zfp518a, Zfp521, Zfp608, Zfp644, Zfp704, Zfp706, Zfp711, Zfp746, Zfx, Zfyve26, Zic2, Zic4, Znrf1, Zswim5
